phagolysosome assembly
Homo sapiens, Harmonizome dataset GO Biological Process Annotations 2023

The process that results in the fusion of a phagosome, a vesicle formed by phagocytosis, with a lysosome. (Gene Ontology, GO_0001845)

Link: http://amigo.geneontology.org/amigo/term/GO_0001845
Set type: biological process
Association: gene-biological process associations from curated gene annotations
Measurement: association by literature curation

Genes (15):
RAB7A, PLA2G5, PIKFYVE, RAB39A, SRPX, CLN3, RAB34, RAB7B, ARL8B, RAB20, SYT7, RAB14, VIPAS39, CORO1A, VPS33B
